RBMY1C (Homo sapiens): relations recorded in curated interaction databases

RBMY1C interacts with COG8 (HPRD) [PMID 11149922]; DDX20 (HPRD) [PMID 11149922]; DHX9 (HPRD) [PMID 11149922]; GEMIN2 (HPRD) [PMID 11149922]; GNPDA1 (HPRD) [PMID 10749975]; GTF2B (HPRD) [PMID 11149922]; SNRPB2 (HPRD) [PMID 11149922]; SNRPN (HPRD) [PMID 11149922]; SRSF3 (HPRD) [PMID 10823932]; SRSF9 (HPRD) [PMID 10823932]; TRA2B (HPRD) [PMID 10749975].